# Renal Tubular Necrosis

Organism: Homo sapiens
Source: Harmonizome dataset DisGeNET Gene-Disease Associations
Set type: disease
Association: gene-disease associations curated from genetic association studies
Measurement: genetic association by data aggregation from genome-wide association and other genetic association studies

morphological changes resulting from pathological death of renal tubular tissue; usually due to irreversible damage (Mammalian Phenotype Ontology, MP_0004154)

Genes (9):
- ADIPOQ (adiponectin, C1Q and collagen domain containing)
- CRP (C-reactive protein)
- GZMA (granzyme A)
- GZMB (granzyme B)
- HSPA9 (heat shock protein family A (Hsp70) member 9)
- IL1B (interleukin 1 beta)
- LCN2 (lipocalin 2)
- MB (myoglobin)
- PADI4 (peptidyl arginine deiminase 4)

Link: https://www.disgenet.org/browser/0/1/0/C1720775
